Organism: Homo sapiens
Source: ChEA3 tissue library, endocrine glands
Content: genes co-expressed with the factor in samples of this tissue

Co-expressed genes (300):
CTC1, SCAND3, HES7, UBAP2, NPM1P14, SNHG32, TMC5, CCAR1, TAF1D, FCGR2A, GNL3, DKC1, BLTP3A, FSD2, SETP5, ZNF75A, RPL21, RABGGTB, RANBP1, C19orf48P, EIF4A2, SCUBE2, CSKMT, NOP58, COX7C,
NDUFS7, TMEM107, UST, SIAE, TRO, DDX39B, FASTKD4, HINT3, HOXB4, DPP9, RBMX, RPL3, SNHG33, RP11-701H24.9, H4C16, UBAP2L, ADCY3, ADCY9, CTD-3105H18.16, JAM3, AC069368.3, CCNL1, NOP56, RP11-196G11.1, RP11-20I23.1,
C12orf57, ZNF638, GDF7, TMEM45B, GNPTAB, MAGED4, RSL1D1, RACK1, ARL2-SNX15, RPL17, NAP1L1P2, NEK8, MS4A4A, U91328.2, CTD-2554C21.1, H2BC21, CH17-385C13.2, RTL1, PLA2G12AP1, C2orf42, TEX22, SMURF2, PCDHGC4, RPL13A, RP11-345J4.3,
C19orf44, ADORA3, CH507-42P11.1, CRPPA, ATP5MK, EIF4A1, EEF1B2, PPP1R26P1, WBP1, TMEM170B, RP11-536C10.12, C10orf62, SPPL2B, MS4A14, HCRTR1, MRPS12, ATP5MC3, RPL32, H2AC21, ZMYM2, ADRB2, CHST8, ANKRD34A, SP5, H4C5,
RNF39, H2BC7, RP11-301M17.1, ABCF3, SYNE3, RPL14P1, PHB2, H2AC12, VSIG8, RNF126P1, RP11-514O12.4, RPS8, EEF1A1P5, ZGPAT, RFESD, H3-7, ZNF133, RPL4, MSX1, H2BC6, WAS, SETD9, KLHL2P1, ADGRF3, XXBAC-B562F10.12,
DUSP15, METTL15P1, PML, H3C11, PAICSP4, H2BC8, DIXDC1, ARGFX, NOP53, RPL21P12, AC097533.1, RP11-1217F2.9, FZD4, TRAV26-2, ABHD17AP4, RP11-51L5.7, AC007559.1, KB-1183D5.16, MSNP1, HEATR5A, RP11-206F17.2, PPP1R14BP2, CDS2, AC003002.6, CEP83,
RP11-112J1.3, TRAV4, KCNE4, CTD-2207O23.12, SMIM3, RP4-559A3.7, AQP9, FTH1P10, RSL24D1P1, C19orf67, AC007229.3, PBX2P1, C2CD4B, RP11-540D14.8, H3C6, RP1-317E23.6, SLED1, RARB, GAL3ST2, FTOP1, ABCB5, AL022578.1, RP5-837I24.1, CROCCP4, FAM177B,
TFAP2B, EGFLAM, AC009065.1, NIF3L1, PXT1, PLET1, H3C1, RP11-174O3.3, TNMD, ALOX12P1, EED, RP1-179P9.3, RP11-286H14.4, ARMC12, ABC13-47656900H15.1, PHKA1P1, TUBA5P, SYS1-DBNDD2, TEX101, DNAJB12, RTP4, CTD-2224J9.8, RBM14-RBM4, MC5R, KRT8P42,
ZNF324B, RP1-136J15.5, ACSBG2, HLA-W, PIK3R5, PDCD5P1, XRCC6P3, TIMP4, RP11-277E18.2, AC092066.6, KB-67B5.12, RP11-98H4.1, PPP1R1AP1, RAB1C, RHOQP3, HLX, HERC2P10, CTD-2006C1.13, GRIN3A, SLC25A20, FAR1P1, FTH1P11, RP11-565P22.6, AICDA, RP11-441M10.1,
RP11-74M13.5, AC010646.3, LPAR1, PMS2P7, C14orf132, KLC1, AC025750.7, H2AC4, TLR1, H2BC15, RP11-475E11.9, RNF43, UBTFL8, ACOX1, HMGB3P24, MBTPS2, C3AR1, AC005154.8, CTD-2535L24.2, PCDHB14, SLC22A23, TRIM60P17, NAF1, SKA2P1, WRAP53,
RP11-336N8.3, HDC, RPS13, SGCG, POM121B, ABCD2, IRAK3, RP4-665N4.4, CRB2, CTD-2319I12.10, TAGLN2P1, CYCSP26, HNRNPCL3, AC003002.4, AC113404.1, RP11-554D15.2, KLF15, RPL12P2, OR10AE3P, HNRNPCL4, BPIFA4P, SETP3, LONRF2P2, AC021106.1, RP11-54F2.1,
GTF2F2P2, EEF1DP2, TLK1P1, OR2K2, SUPT20HL1, MRC1, AC067940.1, AC011295.1, CRCT1, LRRC53, FANCD2OS, GNAT2, RP11-420K14.1, TREHP1, AD000671.6, FAM74A3, RP11-872D17.8, H2AC19, AC026954.6, ILF2P1, ZNRF2P3, TGM7, RP11-382B18.3, BCRP8, H2AC10P

Transcription factor: CDC5L (cell division cycle 5 like)
